Organism: Saccharomyces cerevisiae
Source: YeastEnrichr library GO Biological Process 2018
Set type: genes annotated to a Gene Ontology biological process

Genes (10):
- CKB2 (casein kinase 2 regulatory subunit CKB2)
- NAB2 (mRNA-binding protein NAB2)
- CKB1 (casein kinase 2 regulatory subunit CKB1)
- NCB2 (negative cofactor 2 transcription regulator complex subunit NCB2)
- SCH9 (serine/threonine protein kinase SCH9)
- CKA1 (casein kinase 2 catalytic subunit CKA1)
- KNS1 (serine/threonine protein kinase KNS1)
- SUB1 (chromatin-binding transcription coactivator SUB1)
- CKA2 (casein kinase 2 catalytic subunit CKA2)
- MAF1 (RNA polymerase III-inhibiting protein MAF1)

Gene list: regulation of transcription from RNA polymerase III promoter (GO:0006359)
